Pons, motor related
Mus musculus (genes given as human orthologs), Harmonizome dataset Allen Brain Atlas Adult Mouse Brain Tissue Gene Expression Profiles

Set type: tissue
Association: gene-tissue associations by differential expression of gene across tissues
Measurement: gene expression by in situ hybridization

High expression (40):
MTRFR, METTL21C, IRX2, TUFM, TLL1, PGM3, C1orf74, KRT16, COX14, PILRB, PCMTD1, CDH23, PDGFRL, INA, CA13, C1QB, NCF1, FAM228B, TFF3, ZCWPW1, PKMYT1, GRB7, RAB30, STXBP1, ATP8B1,
RAMAC, SIPA1L2, NAPG, ERMP1, GPR75, CLIC6, ALOX5, ZNF384, EPS8L1, BCL10, SUCLG1, PON3, FGFR1, CHRM2, NXPE3

Low expression (161):
CCDC175, FMO2, TMOD4, PRR15L, IL17F, PTBP3, TINAGL1, SRPK3, CDH1, SLC22A1, CRY1, PIGW, CCDC73, CLRN1, SERPINB9, SPATC1, CLDN19, GAL3ST2, FBXO48, LRRC8B, ABCB7, FIGLA, CHST9, CDH19, CST5,
AKR1C4, MTHFS, ANG, KRT1, RNF169, ACTRT3, DCLRE1C, GPR33, C11orf91, RCCD1, DLC1, SPMIP8, DNAH10, ADAM20, OIP5, POLE, CRYZL1, SLC37A1, PAWR, RORB, ALPK1, SCN3A, MLIP, GOLGA4, CEP57L1,
IL17RA, SLC12A1, TERB1, GPR161, SPIB, RIC1, TNFRSF18, ZBTB37, TOP2B, SLC38A11, POPDC1, OR11L1, PDZRN3, NDC80, STAG3, PCDHGB4, PCDHGB2, ALAS2, ARL15, ACOT1, OR51B6, LGALS4, AGER, OR1L6, IL9R,
KLK12, RAG1, CYP8B1, CYP3A7, OPN1LW, MIMS2, SLC22A16, WIF1, C19orf67, TAAR9, BMP2K, CTRB2, PDCD1LG2, CD68, ZNF286A, RASL11A, MSR1, CD300LB, ABCC4, RBPMS, LHX2, CATSPERD, CD84, ZFP41, MMP21,
E2F5, GFER, SYCP1, HTR7, PTH1R, OSMR, SMARCAD1, TEKT3, NUP35, GUF1, KCNIP2, PKDREJ, FOXD1, GDA, TREM1, PCDHGA9, PKHD1L1, SERINC4, UNC5D, LRRC19, CCDC17, HUS1B, GPR146, ADAM12, TOM1L1,
PCDHGB6, DPYS, VPS51, CPB2, ZPLD1, RUNX3, SH3BP2, OR7C1, RAB8B, LAMC1, IFI16, DSCAML1, LHFPL2, NSMCE4A, POLQ, CCK, UGT1A1, APOBEC4, SPTB, CCNB3, SPIN4, RIPOR3, DDX4, PTPN2, ZIC4,
ZNF613, TMEM181, ANKRD27, TDP1, ARHGEF26, PRSS33, HTR5A, PCDH8, TFAP2E, RIPOR2, DLX4
